Disease: Thrombocytopenia, Anemia, and Myelofibrosis
Species: Rattus norvegicus
Database: Rat Genome Database disease ontology annotations
Identifier: DOID:9002422
Synonyms: MPIG6B-RELATED CONDITION; THAMY
Parent terms: is a thrombocytopenia; is a anemia; is a Familial Myelofibrosis
Evidence codes: ISO sequence orthology

Genes annotated directly (1):
- Mpig6b (megakaryocyte and platelet inhibitory receptor G6b): ISO from OMIM; ISO from ClinVar PMID:25741868
